# wound healing

Organism: Caenorhabditis elegans
Source: Gene Ontology annotations
Aspect: biological process
Evidence codes: IBA biological aspect of ancestor

The series of events that restore integrity to a damaged tissue, following an injury.

Genes annotated directly (1):
- vab-10 (Calponin-homology (CH) domain-containing protein;GAR domain-containing protein;Microtubule-actin cross-linking factor 1;Nesprin-1;Spectrin beta chain): involved in, IBA

Further genes annotated to more specific terms (5):
lgg-1, lgg-3, atg-18, fer-1, lgg-2

Identifier: GO:0042060
Parent terms: is a response to wounding
Child terms with annotated genes: plasma membrane repair (5)
